Organism: Homo sapiens
Source: DisGeNET, all sources
Class: Mental or Behavioral Dysfunction

Score 0.3 or more (29):
- ACHE (acetylcholinesterase (Yt blood group))
- APOD (apolipoprotein D)
- APP (amyloid beta precursor protein)
- BCL2 (BCL2 apoptosis regulator)
- GRIA1 (glutamate ionotropic receptor AMPA type subunit 1)
- HMOX1 (heme oxygenase 1)
- HTR1A (5-hydroxytryptamine receptor 1A)
- HTR7 (5-hydroxytryptamine receptor 7)
- IL1B (interleukin 1 beta)
- IL1RN (interleukin 1 receptor antagonist)
- MAPT (microtubule associated protein tau)
- MECP2 (methyl-CpG binding protein 2)
- NF1 (neurofibromin 1)
- PRKN (parkin RBR E3 ubiquitin protein ligase)
- PDE1B (phosphodiesterase 1B)
- PNOC (prepronociceptin)
- POR (cytochrome p450 oxidoreductase)
- PSEN1 (presenilin 1)
- SYP (synaptophysin)
- TH (tyrosine hydroxylase)
- TLR4 (toll like receptor 4)
- TRH (thyrotropin releasing hormone)
- VEGFA (vascular endothelial growth factor A)
- KL (klotho)
- SIGMAR1 (sigma receptor chaperone 1)
- MICU1 (mitochondrial calcium uptake 1)
- SLC17A7 (solute carrier family 17 member 7)
- SLC17A6 (solute carrier family 17 member 6)
- CAMKMT (calmodulin-lysine N-methyltransferase)

Disease: Learning Disturbance
UMLS: C0751263
